Set: rhizomelia
Species: Homo sapiens
Database: Harmonizome dataset HPO Gene-Disease Associations
Description: Disproportionate shortening of the proximal segment of limbs (i.e. the femur and humerus). (Human Phenotype Ontology, HP_0008905)
Link: http://compbio.charite.de/hpoweb/showterm?id=HP:0008905
Set type: phenotype
Association: gene-phenotype associations by mapping disease genes to disease phenotypes
Measurement: association by data aggregation

Genes (29):
- FGFR1 (fibroblast growth factor receptor 1)
- AGPS (alkylglycerone phosphate synthase)
- CHST3 (carbohydrate sulfotransferase 3)
- DYM (dymeclin)
- LBR (lamin B receptor)
- HDAC6 (histone deacetylase 6)
- INPPL1 (inositol polyphosphate phosphatase like 1)
- B3GLCT (beta 3-glucosyltransferase)
- ASXL1 (ASXL transcriptional regulator 1)
- RMRP (RNA component of mitochondrial RNA processing endoribonuclease)
- DHCR24 (24-dehydrocholesterol reductase)
- COG1 (component of oligomeric golgi complex 1)
- WDR35 (WD repeat domain 35)
- ACAN (aggrecan)
- FLNB (filamin B)
- IFT80 (intraflagellar transport 80)
- COL11A2 (collagen type XI alpha 2 chain)
- PCYT1A (phosphate cytidylyltransferase 1A, choline)
- CRTAP (cartilage associated protein)
- IFT122 (intraflagellar transport 122)
- GNPAT (glyceronephosphate O-acyltransferase)
- COL11A1 (collagen type XI alpha 1 chain)
- GDF5 (growth differentiation factor 5)
- GPC6 (glypican 6)
- MMP13 (matrix metallopeptidase 13)
- WNT5A (Wnt family member 5A)
- TBX15 (T-box transcription factor 15)
- PEX7 (peroxisomal biogenesis factor 7)
- FGFR3 (fibroblast growth factor receptor 3)
